# segmentation

Organism: Mus musculus
Source: Gene Ontology annotations
Aspect: biological process
Evidence codes: IGI genetic interaction; IMP mutant phenotype

The regionalization process that divides an organism or part of an organism into a series of semi-repetitive parts, or segments, often arranged along a longitudinal axis.

Genes annotated directly (3):
- Acd (adrenocortical dysplasia): acts upstream of or within, IMP PMID:15537664
- Dvl2 (dishevelled segment polarity protein 2): involved in, IGI with UniProtKB:P51140 PMID:8887313
- Psen1 (presenilin 1): acts upstream of or within, IMP PMID:11262239; IMP PMID:16079160

Further genes annotated to more specific terms (108):
Msgn1, Gdf3, Nrp1, Six1, Fzd5, Psen2, Tdrd5, Bmpr1a, Tdrkh, Ep300, Smad3, Meox2, Ripply1, Mafb, Sema3a, Irx2, Nle1, Lhx1, Pcdh8, Mllt3, Taf10, Ednra, Lef1, Osr1, Otx2,
Kdm6a, Tbx6, Kat2a, Axin2, Smad4, Mesp2, Tasor, Tcap, Myf5, Plxna2, Dkk1, Hoxa2, Tcf7l1, Lfng, Irx3, Ttn, Pofut1, Atm, Cobl, Mib1, Tdrd1, Lrp6, Foxc1, Pax1, Poglut1,
Hes7, Tifab, Frs2, Ror2, Sfrp1, Sema3f, Wnt3a, Xrcc2, Ppp2r3a, Prkdc, Cripto, Egr2, Zic3, Nckap1, Foxa2, Ripply2, Neurog1, Foxb1, Zic2, Nrp2, Tdrd7, Rbpj, Myf6, Mesp1, Tmed2,
Med12, Tbx3, Crb2, Abi1, Dll3, Palb2, Nkx3-1, Chrd, Tigd5, Wnt5a, Pld6, Hes5, Mtf2, Epb41l5, Foxf1, T, Sfrp2, Nrarp, Dll1, Tcf15, Zeb2, Trp53, Sema3c, Wt1, Bmp4,
Pcsk6, Tdrd6, Nog, Ifitm1, Irx1, Tbx18, Meox1, Foxc2

Identifier: GO:0035282
Parent terms: is a regionalization
Child terms with annotated genes: somitogenesis (71); blastoderm segmentation (27); segment specification (22); central nervous system segmentation (5); brain segmentation (3); trunk segmentation (4)
